Organism: Homo sapiens
Source: Enrichr library Enrichr Submissions TF-Gene Coocurrence
Set type: genes that most often occur with a transcription factor in gene lists submitted by users
Resource: http://amp.pharm.mssm.edu/Enrichr

Genes (299):
ABL1, ABLIM1, ADAM10, ADD3, AFF1, AFF4, AHNAK, AKAP13, AKT3, ANKRD10, APBB2, APP, APPBP2, ARHGEF12, ARID1A, ARID5B, ARL4C, ASH1L, ATF1, ATF6, ATF7IP, ATM, ATP11B, ATP2A2, ATXN1,
AURKB, B2M, BCL2, BCL6, BHLHE40, BPTF, BTG2, CAB39, CARMIL1, CAT, CBFB, CBLB, CCNA2, CCND1, CCND2, CCND3, CD44, CDK6, CDKN1A, CDKN1B, CEBPA, CEBPD, CELF2, CELSR1, CEMIP2,
CFLAR, CHD6, CHD7, CHD9, CHEK2, CLIC4, CLTC, CNOT1, CREB1, CREBBP, CRK, CRKL, CSNK1A1, CTCF, CTDSP2, CTNND1, CUX1, CXCR4, CYTH1, DDIT4, DDR2, DLC1, DMTF1, DNAJB1, DNMT1,
DNPEP, DUSP1, DUSP6, E2F2, EDEM1, EFNA2, EGR1, EIF4G1, EIF5, ELK4, EP300, EPRS1, ERBIN, ETS1, EXT1, EZH2, FANCA, FAT1, FLNB, FNDC3B, FOS, FOSL2, FOXJ3, FOXN3, FOXO1,
FOXO3, FOXP1, FYN, G3BP1, GADD45A, GADD45B, GNAI2, GNAS, GPI, GRN, GSK3B, HES1, HHAT, HIF1A, HIPK2, HIPK3, HIVEP2, HMGA2, HMOX1, HOOK1, HOOK2, HSPA4, HSPA8, HUWE1, ID2,
IGF1R, IGF2R, IKBKB, IKZF1, IL6ST, INSIG1, IQGAP1, IRF1, IRF2, ITGA6, ITGB1, ITPR1, JADE2, JAK1, JARID2, JUN, JUNB, KAT6A, KAT6B, KDM5B, KLF13, KLF6, KLHL24, KMT2A, KMT2C,
LCOR, LEF1, LPP, LRIG1, MACF1, MAN2A1, MAP3K1, MAP4K4, MAPK1, MAPK14, MAPK9, MAPKAPK2, MAT2A, MBNL1, MBTPS1, MCL1, MED13L, MEF2A, MEF2C, MGA, MRTFA, MSH6, MTF2, MVP, MYBL2,
MYC, MYCBP2, MYH9, NCOA1, NCOA3, NCOR1, NCOR2, NF1, NFAT5, NFATC1, NFATC2, NFE2L2, NFIA, NFIL3, NFKB1, NFKBIA, NIPBL, NLRP6, NOTCH1, NR3C1, NRIP1, NSD1, PAFAH1B1, PARP1, PCM1,
PDE4DIP, PDPK1, PICALM, PIGU, PIK3CA, PIK3R1, PITRM1, PKN1, POLR1B, POLR1G, PPARG, PRG2, PRKCA, PRKCB, PRKCSH, PRNP, PTEN, PTK2, PTPN1, PTPRC, PXDN, RAB31, RAC2, RASA1, RB1,
RELA, RERE, RGS2, RORA, RREB1, RUNX1, SATB1, SESN1, SETD2, SHC1, SLC1A4, SLC38A1, SLC38A2, SMAD2, SMAD3, SMAD4, SMARCA2, SMARCC1, SMC4, SMG1, SOCS2, SOS1, SP1, SP3, SPAG9,
SPEN, SPRED2, SPTAN1, SPTBN1, SQSTM1, SRC, SRCAP, SSBP2, STAT1, STAT3, STAT5B, STAT6, STK10, SYNE2, TCF12, TCF4, TCF7L2, TES, TFDP1, TFRC, TGFBR2, TIAM1, TIMP2, TIPARP, TJP1,
TNRC6B, TP53, TRAF3, TRIB1, TSC22D3, TXNIP, TXNRD1, UTRN, VEGFA, VGLL4, VIM, WNK1, XBP1, ZBTB20, ZEB1, ZEB2, ZFHX3, ZFP36, ZFP36L1, ZFP36L2, ZMIZ1, ZMYM2, ZMYND8, ZNF148

Set: NFATC3
